Disease: developmental and epileptic encephalopathy 114
Species: Rattus norvegicus
Database: Alliance of Genome Resources disease annotations
Description: A developmental and epileptic encephalopathy that is characterized by moderately to severely impaired intellectual development, onset of epilepsy within the first 18 months of life, and a choreiform, dystonic, or dyskinetic movement disorder and that has material basis in heterozygous mutation in the SLC32A1 gene on chromosome 20q11.
Identifier: DOID:0051086
Synonyms: DEE114
Parent terms: is a autosomal dominant disease; is a developmental and epileptic encephalopathy
Evidence codes: IEA electronic annotation

Associated genes (1):
- Slc32a1 (solute carrier family 32 member 1): implicated via orthology, IEA based on SLC32A1 (Hsa)
